Organism: Saccharomyces cerevisiae S288C
Source: Saccharomyces Genome Database phenotype annotations

Genes whose perturbation gives this phenotype (1):
- MCA1 (Ca(2+)-dependent cysteine protease MCA1): null, classical genetics, YPD medium at pH3.5, does not show nocodazole induced arrest at the G2/M checkpoint PMID:18698411

Phenotype: cell cycle progression: abnormal (nocodazole)
Parent terms: is a cell cycle progression: abnormal
